GO term: arachidonate secretion
Species: Caenorhabditis elegans
Database: Gene Ontology annotations
Description: The controlled release of arachidonic acid from a cell or a tissue.
Identifier: GO:0050482
Synonyms: arachidonic acid secretion
Parent terms: is a icosanoid secretion; is a arachidonate transport
Aspect: biological process
Evidence codes: IEA electronic annotation

Genes annotated directly: involved in, IEA (10):
- B0478.3 (uncharacterized protein)
- C03H5.4 (Phospholipase A2)
- C07E3.9 (Phospholipase A2)
- C31H1.5 (Phospholipase A(2))
- F35C11.5 (Phospholipase A2)
- F44B9.10 (Phospholipase A2)
- H23N18.5 (Venom protein)
- W04G3.10 (Phospholipase A(2))
- Y52B11A.8 (Phospholipase A2-like protein Y52B11A.8)
- Y69A2AL.2 (Phospholipase A2)
